Organism: Mus musculus
Source: miEAA, GO Annotations indirect mature

microRNAs (3):
mmu-miR-5119, mmu-miR-3071-5p, mmu-miR-216a-5p

microRNA set: SA node cell to atrial cardiac muscle cell signaling (GO:0086018)
